Foxj2 (forkhead box J2)
Mus musculus, RegNetwork

Targets (1064):
1600023N17Rik, 1700001D01Rik, 1700007P06Rik, 1700027I24Rik, 1700034P13Rik, 1700045H11Rik, 1700061F12Rik, 1700094M24Rik, 1700101I11Rik, 1700108J01Rik, 1700125G22Rik, 1810034E14Rik, 1810055G02Rik, 2300009A05Rik, 2310069G16Rik, 2700069I18Rik, 2810408I11Rik, 3110039M20Rik, 3110099E03Rik, 4831440E17Rik, 4921531P14Rik, 4930404A05Rik, 4930413G21Rik, 4930480M12Rik, 4930545L23Rik,
4930557J02Rik, 4931429P17Rik, 4931440P22Rik, 4932441J04Rik, 4933412E12Rik, 4933425B07Rik, 4933430H16Rik, 9130015L21Rik, A330023F24Rik, A330033J07Rik, A4gnt, A730020M07Rik, A930006I01Rik, A930016O22Rik, A930019D19Rik, Abcb7, Abhd4, Acvr2a, Adamtsl3, Adh7, Agtr2, AI428936, Alg9, Alpl, Amacr,
Amy2a2, Amy2a3, Amy2a4, Amy2a5, Amy2b, Ankfn1, Ankrd1, Ankrd40, Anks1b, Ap3b2, Aplnr, Arhgap21, Arhgap30, Arhgef12, Armc8, Arpp21, Arsj, Arvcf, Atg13, Atoh7, Atp13a5, Atp1b1, Atrip, Atrnl1, Atxn3,
Atxn7l1, AU022754, Awat2, B130024G19Rik, B3gat1, B430010I23Rik, B930018H19Rik, Bahd1, Bbox1, BC016579, BC027072, BC030336, BC055324, BC060267, Bcl11a, Bfsp2, Bmpr2, Boc, Btbd3, Btf3l4, Bub3, C130021I20Rik, C1qtnf7, Calcoco1, Caskin1,
Cbll1, Ccdc106, Ccdc30, Ccndbp1, Ccnt2, Cd109, Cd180, Cd2ap, Cd40, Cd68, Cdh10, Cdh20, Cdh6, Cdk5, Cdk5r1, Cdkn1a, Cdkn2b, Cdx1, Cenpn, Cep95, Cers2, Cfap57, Chchd7, Chd2, Chd6,
Chga, Chn1, Chpf, Chsy1, Cited2, Cldn10, Cldn5, Cldn6, Clip3, Clnk, Cnbp, Cnga2, Cntn1, Col13a1, Colec10, Cpeb4, Cpne4, Crct1, Csgalnact1, Ctnnb1, Ctxn2, Cwc27, Cxcr4, Cyp2a5, D030025E07Rik,
D330023K18Rik, D530049I02Rik, Dbpht2, Dcun1d1, Ddx17, Ddx55, Dhdds, Dhrs13, Dido1, Dis3, Disp3, Dlx2, Dnaja4, Dnajb12, Dnajc8, Dnm3os, Dock3, Edn1, Efna1, Egr2, Ehbp1l1, Emc7, Eml1, Enoph1, Entpd1,
Erich2, Esrrb, Etl4, Etv1, Eva1c, Evi5, Evx2, Ext1, F730043M19Rik, Fam120aos, Fam149b, Fam163b, Fam72a, Fam89b, Fan1, Fbxl22, Fbxo11, Fen1, Fgb, Fgf1, Fli1, Flicr, Foxg1, Foxq1, Ftmt,
G6pc3, Gal3st4, Gipc2, Gja10, Gli3, Gm10532, Gm10549, Gm10578, Gm1123, Gm14379, Gm15217, Gm1587, Gm16548, Gm17066, Gm19466, Gm19689, Gm19782, Gm19990, Gm4791, Gm4872, Gm4894, Gm5127, Gm5177, Gm6607, Gm6654,
Gm9958, Gnat3, Golga1, Gpm6b, Gpr174, Gpr183, Gpr61, Grik3, Gskip, Gzmk, H2ac21, H2bc21, Hacd3, Hars2, Hcrtr2, Hdac7, Heatr5a, Hectd2os, Helt, Helz, Hemk1, Hesx1, Hoxa11, Hoxa11os, Hoxa7,
Hoxb9, Hoxc4, Hoxc5, Hoxc6, Hoxd9, Iftap, Igf2bp1, Il1rapl1, Il2, Inmt, Insyn2b, Ints12, Iqcj, Iqschfp, Itgb3bp, Itpkb, Jmjd4, Jmjd8, Kcnh3, Kcnh6, Kcnv1, Kis2, Klhl1, Klkb1, Krtap16-1,
Krtap3-2, Lalba, Lama2, Larp6, Lce1l, Lcorl, Lhx2, Lhx5, Lhx6, Lingo2, Lmo4, LOC626693, Lrfn3, Lrguk, Lrp1, Lrrc1, Lrrc10, Mab21l2, Maf, Mageb3, Maml1, Man1c1, Map2k3os, Map4k3, Mettl2,
Mfap5, Mfsd11, Mgll, Mindy1, Mir103-1, Mir106a, Mir1187, Mir1190, Mir1249, Mir129-2, Mir130c, Mir133c, Mir135a-2, Mir187, Mir1892, Mir1893, Mir1899, Mir18b, Mir1901, Mir1902, Mir1904, Mir1905, Mir1907, Mir1927, Mir1928,
Mir1938, Mir1946b, Mir1949, Mir1951, Mir1956, Mir195b, Mir1960, Mir1961, Mir199a-2, Mir19b-2, Mir207, Mir20b, Mir2136, Mir2137, Mir2861, Mir28b, Mir28c, Mir29b-2, Mir3064, Mir3071, Mir3081, Mir30c-1, Mir30e, Mir320, Mir327,
Mir343, Mir3470b, Mir363, Mir374c, Mir378b, Mir3960, Mir3966, Mir3967, Mir3970, Mir432, Mir453, Mir466f-3, Mir466g, Mir466k, Mir466q, Mir467g, Mir467h, Mir5098, Mir5100, Mir5101, Mir5108, Mir5112, Mir5113, Mir5114, Mir5121,
Mir5122, Mir5123, Mir5124b, Mir5126, Mir5131, Mir5710, Mir6237, Mir6238, Mir6338, Mir6341, Mir6342, Mir6348, Mir6349, Mir6350, Mir6351, Mir6353, Mir6354, Mir6358, Mir6363, Mir6365, Mir6366, Mir6368, Mir6374, Mir6375, Mir6379,
Mir6383, Mir6388, Mir6389, Mir6390, Mir6397, Mir6399, Mir6404, Mir6405, Mir6408, Mir6410, Mir6414, Mir6417, Mir6419, Mir6538, Mir669a-1, Mir669n, Mir678, Mir681, Mir682, Mir686, Mir687, Mir691, Mir702, Mir704, Mir705,
Mir706, Mir709, Mir718, Mir759, Mir763, Mir770, Mir804, Mir873b, Mir879, Mir92-2, Mira, Mkln1os, mmu-let-7b-3p, mmu-let-7b-5p, mmu-let-7c-1-3p, mmu-let-7c-2-3p, mmu-let-7c-5p, mmu-let-7d-3p, mmu-let-7d-5p, mmu-let-7e-3p, mmu-let-7e-5p, mmu-let-7f-2-3p, mmu-let-7f-5p, mmu-let-7g-3p, mmu-let-7g-5p,
mmu-let-7i-3p, mmu-let-7i-5p, mmu-miR-100-3p, mmu-miR-100-5p, mmu-miR-101b-3p, mmu-miR-101b-5p, mmu-miR-103-1-5p, mmu-miR-103-3p, mmu-miR-106a-3p, mmu-miR-106a-5p, mmu-miR-106b-3p, mmu-miR-106b-5p, mmu-miR-10b-3p, mmu-miR-10b-5p, mmu-miR-1186a, mmu-miR-1188-3p, mmu-miR-1188-5p, mmu-miR-1198-3p, mmu-miR-1198-5p, mmu-miR-1199-3p, mmu-miR-1199-5p, mmu-miR-122-3p, mmu-miR-122-5p, mmu-miR-1249-3p, mmu-miR-1249-5p,
mmu-miR-125a-3p, mmu-miR-125a-5p, mmu-miR-126-3p, mmu-miR-126-5p, mmu-miR-127-3p, mmu-miR-127-5p, mmu-miR-128-1-5p, mmu-miR-128-2-5p, mmu-miR-128-3p, mmu-miR-129-2-3p, mmu-miR-129-5p, mmu-miR-130a-3p, mmu-miR-130a-5p, mmu-miR-130b-3p, mmu-miR-130b-5p, mmu-miR-135a-2-3p, mmu-miR-135a-5p, mmu-miR-136-3p, mmu-miR-136-5p, mmu-miR-138-2-3p, mmu-miR-138-5p, mmu-miR-140-3p, mmu-miR-140-5p, mmu-miR-142-3p, mmu-miR-142-5p,
mmu-miR-143-3p, mmu-miR-143-5p, mmu-miR-145a-3p, mmu-miR-145a-5p, mmu-miR-146b-3p, mmu-miR-146b-5p, mmu-miR-150-3p, mmu-miR-150-5p, mmu-miR-154-3p, mmu-miR-154-5p, mmu-miR-155-3p, mmu-miR-155-5p, mmu-miR-15b-3p, mmu-miR-15b-5p, mmu-miR-16-2-3p, mmu-miR-16-5p, mmu-miR-17-3p, mmu-miR-17-5p, mmu-miR-181a-2-3p, mmu-miR-181a-5p, mmu-miR-181b-2-3p, mmu-miR-181b-5p, mmu-miR-181c-3p, mmu-miR-181c-5p, mmu-miR-181d-3p,
mmu-miR-181d-5p, mmu-miR-182-3p, mmu-miR-182-5p, mmu-miR-1839-3p, mmu-miR-1839-5p, mmu-miR-1843a-3p, mmu-miR-1843a-5p, mmu-miR-1843b-3p, mmu-miR-1843b-5p, mmu-miR-187-3p, mmu-miR-187-5p, mmu-miR-1894-3p, mmu-miR-1894-5p, mmu-miR-18a-3p, mmu-miR-18a-5p, mmu-miR-18b-3p, mmu-miR-18b-5p, mmu-miR-1929-3p, mmu-miR-1929-5p, mmu-miR-1930-3p, mmu-miR-1930-5p, mmu-miR-1941-3p, mmu-miR-1941-5p, mmu-miR-1943-3p, mmu-miR-1943-5p,
mmu-miR-1947-3p, mmu-miR-1947-5p, mmu-miR-1957a, mmu-miR-1957b, mmu-miR-1964-3p, mmu-miR-1964-5p, mmu-miR-1965, mmu-miR-1966-3p, mmu-miR-1966-5p, mmu-miR-196a-1-3p, mmu-miR-196a-5p, mmu-miR-196b-3p, mmu-miR-196b-5p, mmu-miR-1982-5p, mmu-miR-1982.1-3p, mmu-miR-1982.2-3p, mmu-miR-199a-3p, mmu-miR-199a-5p, mmu-miR-19a-3p, mmu-miR-19a-5p, mmu-miR-19b-1-5p, mmu-miR-19b-2-5p, mmu-miR-19b-3p, mmu-miR-201-3p, mmu-miR-201-5p,
mmu-miR-204-3p, mmu-miR-204-5p, mmu-miR-206-3p, mmu-miR-206-5p, mmu-miR-208a-3p, mmu-miR-208a-5p, mmu-miR-208b-3p, mmu-miR-208b-5p, mmu-miR-20a-3p, mmu-miR-20a-5p, mmu-miR-20b-3p, mmu-miR-20b-5p, mmu-miR-211-3p, mmu-miR-211-5p, mmu-miR-216a-3p, mmu-miR-216a-5p, mmu-miR-217-3p, mmu-miR-217-5p, mmu-miR-218-1-3p, mmu-miR-218-5p, mmu-miR-219-2-3p, mmu-miR-219-5p, mmu-miR-21a-3p, mmu-miR-21a-5p, mmu-miR-221-3p,
mmu-miR-221-5p, mmu-miR-222-3p, mmu-miR-222-5p, mmu-miR-25-3p, mmu-miR-25-5p, mmu-miR-26a-1-3p, mmu-miR-26a-5p, mmu-miR-26b-3p, mmu-miR-26b-5p, mmu-miR-297a-5p, mmu-miR-29b-2-5p, mmu-miR-29b-3p, mmu-miR-301b-3p, mmu-miR-301b-5p, mmu-miR-3057-3p, mmu-miR-3057-5p, mmu-miR-3060-3p, mmu-miR-3060-5p, mmu-miR-3061-3p, mmu-miR-3061-5p, mmu-miR-3064-3p, mmu-miR-3064-5p, mmu-miR-3066-3p, mmu-miR-3066-5p, mmu-miR-3068-3p,
mmu-miR-3068-5p, mmu-miR-3069-3p, mmu-miR-3069-5p, mmu-miR-3070a-3p, mmu-miR-3070b-3p, mmu-miR-3070b-5p, mmu-miR-3071-3p, mmu-miR-3071-5p, mmu-miR-3073a-3p, mmu-miR-3073a-5p, mmu-miR-3073b-3p, mmu-miR-3073b-5p, mmu-miR-3074-2-3p, mmu-miR-3074-5p, mmu-miR-3075-3p, mmu-miR-3075-5p, mmu-miR-3077-3p, mmu-miR-3077-5p, mmu-miR-3081-3p, mmu-miR-3081-5p, mmu-miR-3082-3p, mmu-miR-3082-5p, mmu-miR-3083-3p, mmu-miR-3083-5p, mmu-miR-3086-3p,
mmu-miR-3086-5p, mmu-miR-3087-3p, mmu-miR-3087-5p, mmu-miR-3092-3p, mmu-miR-3092-5p, mmu-miR-3093-3p, mmu-miR-3093-5p, mmu-miR-3095-3p, mmu-miR-3095-5p, mmu-miR-3099-3p, mmu-miR-3099-5p, mmu-miR-30a-3p, mmu-miR-30a-5p, mmu-miR-30c-1-3p, mmu-miR-30c-5p, mmu-miR-30e-3p, mmu-miR-30e-5p, mmu-miR-31-3p, mmu-miR-31-5p, mmu-miR-3105-3p, mmu-miR-3105-5p, mmu-miR-3106-3p, mmu-miR-3106-5p, mmu-miR-3107-3p, mmu-miR-3107-5p,
mmu-miR-3109-3p, mmu-miR-3109-5p, mmu-miR-32-3p, mmu-miR-32-5p, mmu-miR-320-3p, mmu-miR-320-5p, mmu-miR-324-3p, mmu-miR-324-5p, mmu-miR-325-3p, mmu-miR-325-5p, mmu-miR-328-3p, mmu-miR-328-5p, mmu-miR-335-3p, mmu-miR-335-5p, mmu-miR-338-3p, mmu-miR-338-5p, mmu-miR-340-3p, mmu-miR-340-5p, mmu-miR-341-3p, mmu-miR-341-5p, mmu-miR-344-3p, mmu-miR-344-5p, mmu-miR-344d-1-5p, mmu-miR-344d-2-5p, mmu-miR-344d-3p,
mmu-miR-344h-3p, mmu-miR-344h-5p, mmu-miR-345-3p, mmu-miR-345-5p, mmu-miR-346-3p, mmu-miR-346-5p, mmu-miR-3471, mmu-miR-34a-3p, mmu-miR-34a-5p, mmu-miR-34b-3p, mmu-miR-34b-5p, mmu-miR-362-3p, mmu-miR-362-5p, mmu-miR-363-3p, mmu-miR-363-5p, mmu-miR-365-2-5p, mmu-miR-365-3p, mmu-miR-369-3p, mmu-miR-369-5p, mmu-miR-374c-3p, mmu-miR-374c-5p, mmu-miR-377-3p, mmu-miR-377-5p, mmu-miR-383-3p, mmu-miR-383-5p,
mmu-miR-409-3p, mmu-miR-409-5p, mmu-miR-410-3p, mmu-miR-410-5p, mmu-miR-412-3p, mmu-miR-412-5p, mmu-miR-431-3p, mmu-miR-431-5p, mmu-miR-433-3p, mmu-miR-433-5p, mmu-miR-434-3p, mmu-miR-434-5p, mmu-miR-455-3p, mmu-miR-455-5p, mmu-miR-465b-3p, mmu-miR-465c-3p, mmu-miR-465c-5p, mmu-miR-466b-3p, mmu-miR-466b-5p, mmu-miR-467a-3p, mmu-miR-467a-5p, mmu-miR-468-3p, mmu-miR-468-5p, mmu-miR-485-3p, mmu-miR-485-5p,
mmu-miR-489-3p, mmu-miR-489-5p, mmu-miR-493-3p, mmu-miR-493-5p, mmu-miR-496a-3p, mmu-miR-496a-5p, mmu-miR-501-3p, mmu-miR-501-5p, mmu-miR-505-3p, mmu-miR-505-5p, mmu-miR-509-3p, mmu-miR-509-5p, mmu-miR-5097, mmu-miR-5105, mmu-miR-5107-3p, mmu-miR-5107-5p, mmu-miR-5109, mmu-miR-511-3p, mmu-miR-511-5p, mmu-miR-5115, mmu-miR-5132-3p, mmu-miR-5132-5p, mmu-miR-541-3p, mmu-miR-541-5p, mmu-miR-547-3p,
mmu-miR-547-5p, mmu-miR-551b-3p, mmu-miR-551b-5p, mmu-miR-5615-3p, mmu-miR-5615-5p, mmu-miR-5616-3p, mmu-miR-5616-5p, mmu-miR-5620-3p, mmu-miR-5620-5p, mmu-miR-5623-3p, mmu-miR-5623-5p, mmu-miR-5625-3p, mmu-miR-5625-5p, mmu-miR-592-3p, mmu-miR-592-5p, mmu-miR-615-3p, mmu-miR-615-5p, mmu-miR-6392-3p, mmu-miR-6392-5p, mmu-miR-653-3p, mmu-miR-653-5p, mmu-miR-668-3p, mmu-miR-668-5p, mmu-miR-669a-3p, mmu-miR-669a-5p,
mmu-miR-669p-3p, mmu-miR-669p-5p, mmu-miR-670-3p, mmu-miR-670-5p, mmu-miR-671-3p, mmu-miR-671-5p, mmu-miR-672-3p, mmu-miR-672-5p, mmu-miR-675-3p, mmu-miR-675-5p, mmu-miR-680, mmu-miR-683, mmu-miR-692, mmu-miR-693-3p, mmu-miR-693-5p, mmu-miR-698-3p, mmu-miR-698-5p, mmu-miR-702-3p, mmu-miR-702-5p, mmu-miR-708-3p, mmu-miR-708-5p, mmu-miR-742-3p, mmu-miR-742-5p, mmu-miR-743a-3p, mmu-miR-743a-5p,
mmu-miR-743b-3p, mmu-miR-743b-5p, mmu-miR-744-3p, mmu-miR-744-5p, mmu-miR-770-3p, mmu-miR-770-5p, mmu-miR-7a-1-3p, mmu-miR-7a-2-3p, mmu-miR-7a-5p, mmu-miR-872-3p, mmu-miR-872-5p, mmu-miR-879-3p, mmu-miR-879-5p, mmu-miR-883a-3p, mmu-miR-883a-5p, mmu-miR-9-3p, mmu-miR-9-5p, mmu-miR-92a-1-5p, mmu-miR-92a-2-5p, mmu-miR-92a-3p, mmu-miR-93-3p, mmu-miR-93-5p, mmu-miR-98-3p, mmu-miR-98-5p, mmu-miR-99a-3p,
mmu-miR-99a-5p, mmu-miR-99b-3p, mmu-miR-99b-5p, Mpdu1, Mpped2, Mrpl48, Ms4a2, Ms4a20, Msmb, Msx2, Mtcl3, Mtfr1, Mtrnr2l7, Muc19, Nadk2, Nat1, Nat2, Nbea, Ncdn, Ncoa2, Ndst3, Neo1, Neurl1a, Nfs1, Nfxl1,
Nid2, Nkx2-1, Nptx2, Nr2f2, Ntn1, Ntsr1, Nudt9, Numb, Nxph1, Nxph2, Opalin, Or10x4, Or1aa2, Or2a52, Or2w6, Or4p19, Or51b6, Or5bh3, Or6s1, Orc4, Pacsin3, Pak3, Panx2, Papolg, Pappa2,
Pax6os1, Pcdh10, Pcdhb13, Pcdhb21, Pcdhb22, Pdcd4, Pdcd6ip, Pde4b, Pdhb, Pdzrn3, Phactr3, Phxr4, Pkp4, Plce1, Pldi, Pmch, Pnlip, Pno1, Pogz, Pou3f4, Pou6f2, Ppfibp1, Ppm1d, Ppp3ca, Prdm1,
Prdm12, Prickle2, Prkaa1, Prkce, Prpf40a, Psma4, Pstpip1, Ptgdr, Ptx3, Pym1, Rab6b, Rabl6, Rad17, Rad51ap2, Rad9b, Rapgef2, Rapgef4, Rasal3, Rbm18, Rbm3os, Rbm47, Reep3, Rffl, Rmi1, Rogdi,
Ropn1l, Rorb, Rpl7, Rplp0, Rps15a-ps4, Rps26, Rras, Rsrc1, Rtl1, Runx1, Runx1t1, Runx2, Sall1, Sall3, Satb1, Scn1a, Scn2b, Scnm1, Scube3, Sec23a, Sema3a, Sema3c, Sema6d, Sgk1, Sgk3,
Shb, Sipa1, Skap2, Skic8, Skor1, Slc10a7, Slc12a1, Slc15a5, Slc26a7, Slc27a6, Slc39a8, Slc44a1, Slc4a10, Slc6a12, Slit3, Slitrk4, Smgc, Smim15, Sncaip, Snd1, Snora20, Snrpa, Sox21, Sox6, Spats2l,
Spmip2, Spns2, Spon1, Srgap2, Stap1, Stk33, Strn3, Supt7l, Surf1, Tafa2, Tal1, Tars2, Tbx15, Tbxas1, Tex264, Tfb1m, Thsd4, Tle1, Tmem106b, Tmem125, Tmem258, Tmtc4, Tnnc2, Tox2, Tox3,
Trim2, Trim27, Triqk, Trpm3, Trps1, Tsnaxip1, Ttc33, Ttc39a, Txndc11, Txndc12, U2af1l4, Ubap2l, Ubn1, Ubqlnl, Ugt1a2, Uhrf2, Umad1, Unc50, Unc80, Usp13, Usp27x, Usp3, Vapb, Vasn, Vezt,
Vgll4, Vma21, Wdr25, Wdr5b, Wrap73, Wwp1, Zbtb20, Zbtb37, Zeb2, Zfand4, Zfp536, Zfp644, Zfyve1, Znrd2
